# 3'(2'),5'-bisphosphate nucleotidase activity

Organism: Candidozyma auris
Source: Gene Ontology annotations
Aspect: molecular function
Evidence codes: IEA electronic annotation

Catalysis of the reaction: adenosine 3',5'-bisphosphate + H2O = adenosine 5'-phosphate + phosphate.

Genes annotated directly (1):
- CJI97_002459: enables, IEA

Identifier: GO:0008441
Synonyms: 3'(2'),5' bisphosphate nucleotidase activity
Parent terms: is a nucleotidase activity
